ADA2 (Saccharomyces cerevisiae): relations recorded in curated interaction databases

ADA2 interacts with ADH1 (IntAct) [PMID 21734642]; CCR4 (BioGRID) [PMID 29158339]; CCT4 (IntAct) [PMID 21734642]; CCT8 (IntAct/BioGRID) [PMID 19536198, 21734642]; CCZ1 (IntAct) [PMID 21734642]; CHD1 (BioGRID) [PMID 15647753]; CNA1 (IntAct) [PMID 21734642]; EAF1 (IntAct) [PMID 16429126]; HAP2 (IntAct) [PMID 21179020]; MED1 (IntAct/BioGRID) [PMID 16429126]; MED11 (IntAct) [PMID 16429126]; MED4 (IntAct) [PMID 16429126]; MED6 (IntAct) [PMID 16429126]; MED7 (IntAct/BioGRID) [PMID 11805826, 16429126]; MED8 (IntAct) [PMID 16429126]; MID1 (BioGRID) [PMID 27935186]; MPD2 (IntAct) [PMID 21734642]; MRPL22 (IntAct) [PMID 21734642]; MRX12 (IntAct/BioGRID) [PMID 18719252]; NOP58 (IntAct) [PMID 21734642]; PCF11 (IntAct/BioGRID) [PMID 10688190, 14690591]; RPL18A (IntAct) [PMID 16429126]; RPL30 (IntAct) [PMID 16429126, 21734642]; RPL35A (IntAct) [PMID 16429126]; RPS17B (IntAct) [PMID 16429126].
ADA2 interacts with SEM1 (BioGRID) [PMID 23599000]; SGF29 (IntAct/BioGRID) [PMID 12052880, 14718168, 15506919, 15657442, 16429126, 16554755 and 6 more]; SNU13 (IntAct) [PMID 21734642]; SPC25 (IntAct/BioGRID) [PMID 17634282, 18719252]; SSA1 (IntAct/BioGRID) [PMID 19536198, 21734642]; SWI5 (BioGRID) [PMID 10319811]; TAF1 (IntAct/BioGRID) [PMID 10611242, 11805826, 16429126, 16554755]; TAF10 (IntAct/BioGRID) [PMID 9674426, 11533254, 11805826, 11940675, 12052880, 12446794 and 10 more]; TAF11 (IntAct) [PMID 16429126, 16554755]; TAF12 (IntAct/BioGRID) [PMID 9674426, 10611242, 12052880, 12186975, 12419236, 12446794 and 13 more]; TAF13 (IntAct) [PMID 16554755]; TAF3 (IntAct) [PMID 16429126, 16554755]; TAF4 (IntAct) [PMID 16429126, 16554755]; TAF5 (IntAct/BioGRID) [PMID 9488488, 9674426, 9844640, 11805826, 12052880, 12186975 and 13 more]; TAF6 (IntAct/BioGRID) [PMID 9674426, 10611242, 11777910, 11805826, 12052880, 12186975 and 13 more]; TAF7 (IntAct) [PMID 16429126, 16554755]; TAF9 (IntAct/BioGRID) [PMID 9674426, 9885573, 12446794, 14718168, 15506919, 15657442 and 7 more]; TIF1 (IntAct) [PMID 21734642]; TRA1 (IntAct/BioGRID) [PMID 9756893, 12186975, 12446794, 14718168, 15506919, 15657442 and 10 more]; TRM1 (IntAct) [PMID 21734642]; UBR1 (IntAct) [PMID 21734642]; YAP1 (IntAct/BioGRID) [PMID 16429126, 21734642].
ADA2 is in a complex with CHD1 (IntAct) [PMID 10422263, 12186975, 14681455, 14718168, 15260971, 15647753 and 1 more]; SGF29 (IntAct) [PMID 10422263, 12186975, 14681455, 14718168, 15260971, 15647753]; TAF10 (IntAct) [PMID 10422263, 12186975, 14681455, 14718168, 15260971, 15647753 and 1 more]; TAF12 (IntAct) [PMID 10422263, 12186975, 14681455, 14718168, 15260971, 15647753 and 1 more]; TAF5 (IntAct) [PMID 10422263, 12186975, 14681455, 14718168, 15260971, 15647753 and 1 more]; TAF6 (IntAct) [PMID 10422263, 12186975, 14681455, 14718168, 15260971, 15647753 and 1 more]; TAF9 (IntAct) [PMID 10422263, 12186975, 14681455, 14718168, 15260971, 15647753 and 1 more]; TRA1 (IntAct) [PMID 10422263, 12186975, 14681455, 14718168, 15260971, 15647753 and 1 more].